adamts10
Homo sapiens, Harmonizome dataset GeneRIF Biological Term Annotations

ADAM metallopeptidase with thrombospondin type 1 motif, 10. This gene belongs to the ADAMTS (a disintegrin and metalloproteinase domain with thrombospondin type-1 motifs) family of zinc-dependent proteases. ADAMTS proteases are complex secreted enzymes containing a prometalloprotease domain of the reprolysin type attached to an ancillary domain with a highly conserved structure that includes at least one thrombospondin type 1 repeat. They have been demonstrated to have important roles in connective tissue organization, coagulation, inflammation, arthritis, angiogenesis and cell migration. The product of this gene plays a major role in growth and in skin, lens, and heart development. It is also a candidate gene for autosomal recessive Weill-Marchesani syndrome. [provided by RefSeq, Jul 2008] (NCBI Entrez Gene Database, 81794)

Set type: biological term
Association: gene-biological term associations from literature-supported statements describing functions of genes
Measurement: association by literature curation

Genes (2):
ADAMTS10, FBN1
